# nucleotide metabolic process

Organism: Homo sapiens
Source: Gene Ontology annotations
Aspect: biological process
Further genes annotated only to more specific terms: 393
Evidence codes: IDA direct assay; IEA electronic annotation; NAS non-traceable author statement; TAS traceable author statement

The chemical reactions and pathways involving a nucleotide, a nucleoside that is esterified with (ortho)phosphate or an oligophosphate at any hydroxyl group on the glycose moiety; may be mono-, di- or triphosphate; this definition includes cyclic nucleotides (nucleoside cyclic phosphates).

Genes annotated directly (3):
- NME6 (NME/NM23 nucleoside diphosphate kinase 6): involved in, IDA (occurs in mitochondrial matrix) PMID:37439264
- NUDT5 (nudix hydrolase 5): involved in, NAS PMID:10567213
- REXO2 (RNA exonuclease 2): involved in, TAS PMID:10851236

Genes annotated directly: involved in, IEA (5):
- ACP3 (acid phosphatase 3)
- GMPR (guanosine monophosphate reductase)
- GMPR2 (guanosine monophosphate reductase 2)
- NT5C1A (5'-nucleotidase, cytosolic IA)
- NT5C1B (5'-nucleotidase, cytosolic IB)

Identifier: GO:0009117
Synonyms: nucleotide metabolism
Parent terms: is a nucleoside phosphate metabolic process
Child terms with annotated genes: purine nucleotide metabolic process (344); pyrimidine nucleotide metabolic process (59); nucleotide biosynthetic process (202); nucleotide catabolic process (108); cyclic nucleotide metabolic process (48); ribonucleotide metabolic process (292); 2'-deoxyribonucleotide metabolic process (51); diadenosine polyphosphate metabolic process (8); nicotinamide nucleotide metabolic process (103); flavin adenine dinucleotide metabolic process (2)
